# tpbga

Organism: Danio rerio
Source: FishEnrichr library GO Biological Process 2018
Set type: genes annotated to a Gene Ontology biological process

Genes (16):
btk, nkd2b, tle3b, tmem88a, nkd2a, tle3a, wif1, gpx4b, draxina, nkd1, foxo3b, gpc3, fzd5, tcf7l1a, tle5, lzts2a
